activin receptor signaling pathway
Homo sapiens, Gene Ontology annotations

The series of molecular signals initiated by an extracellular ligand binding to an activin receptor on the surface of a target cell, and ending with the regulation of a downstream cellular process, e.g. transcription.

Identifier: GO:0032924
Synonyms: activin receptor signalling pathway
Parent terms: is a transforming growth factor beta receptor superfamily signaling pathway
Child terms with annotated genes: nodal signaling pathway (13)
Aspect: biological process
Evidence codes: IBA biological aspect of ancestor; IDA direct assay; IEA electronic annotation; IGI genetic interaction; IMP mutant phenotype; ISS sequence or structural similarity; NAS non-traceable author statement

Genes annotated directly (20):
- SMAD4 (SMAD family member 4): involved in, NAS PMID:15150278; NAS PMID:15350224
- SMAD3 (SMAD family member 3): involved in, IMP PMID:15150278; NAS PMID:15150278; IBA
- ACVRL1 (activin A receptor like type 1): involved in, IEA
- BMPR2 (bone morphogenetic protein receptor type 2): involved in, IEA
- GDF7 (growth differentiation factor 7): involved in, IDA PMID:16049014
- ACVR2B (activin A receptor type 2B): involved in, IMP (occurs in liver) PMID:18326817; IBA
- TGFBR1 (transforming growth factor beta receptor 1): involved in, ISS; IBA
- INHBA (inhibin subunit beta A): involved in, IDA PMID:9712365; IDA (part of negative regulation of G1/S transition of mitotic cell cycle) PMID:9884026
- HJV (hemojuvelin BMP co-receptor): involved in, IGI with ACVR2A (occurs in liver) PMID:18326817
- GDF11 (growth differentiation factor 11): involved in, IMP PMID:28257634
- TGFBR2 (transforming growth factor beta receptor 2): involved in, IBA
- INHBB (inhibin subunit beta B): involved in, IDA PMID:16650820
- ACVR2A (activin A receptor type 2A): involved in, IMP PMID:12665502; IMP (occurs in liver) PMID:18326817; IBA
- ACVR1C (activin A receptor type 1C): involved in, IBA
- ACVR1B (activin A receptor type 1B): involved in, IDA PMID:12065756; IMP PMID:9884026; IDA PMID:9892009; IBA; 1 more
- BMP10 (bone morphogenetic protein 10): involved in, IDA PMID:16049014; IDA PMID:17068149
- ACVR1 (activin A receptor type 1): involved in, IMP (occurs in liver) PMID:18326817; IDA PMID:19506109; IEA
- GDF6 (growth differentiation factor 6): involved in, IDA PMID:16049014
- GDF2 (growth differentiation factor 2): involved in, IDA PMID:17068149
- SMAD2 (SMAD family member 2): involved in, IMP PMID:15150278; NAS PMID:15150278; NAS PMID:15350224; IBA

Complexes and other annotated entities (2):
- SMAD2-SMAD3-SMAD4 complex: involved in, NAS PMID:15150278
- SMAD2-SMAD4 complex: involved in, NAS PMID:15350224

Further genes annotated to more specific terms (9):
CFC1, CFC1B, CITED2, CRIPTO, CRIPTO3, DAND5, FOXH1, NODAL, NOG
